Organism: Drosophila melanogaster
Source: Gene Ontology annotations
Aspect: molecular function
Evidence codes: IBA biological aspect of ancestor; IPI physical interaction; ISS sequence or structural similarity

Genes annotated directly (4):
- BicD (Bicaudal D): enables, IPI with Chc PMID:20111007
- Clc: enables, ISS; IBA
- Gga (Golgi-localized, gamma-adaptin ear containing, ARF binding protein): enables, IPI with Chc PMID:20067992
- lap (like-AP180): enables, IBA

GO term: clathrin heavy chain binding
Binding to a clathrin heavy chain.
Identifier: GO:0032050
Parent terms: is a clathrin binding
